Organism: Dictyostelium discoideum
Source: Gene Ontology annotations
Aspect: molecular function
Evidence codes: IEA electronic annotation

Genes annotated directly: enables, IEA (4):
- DDB_G0280195 (FYVE-type zinc finger-containing protein)
- DDB_G0279267
- DDB_G0270338
- DDB_G0268024

GO term: histone deacetylase activity, hydrolytic mechanism
Catalysis of the reaction: H2O + N6-acetyl-L-lysyl-[histone] = acetate + L-lysyl-[histone].
Identifier: GO:0141221
Synonyms: histone deacetylase activity, NAD-independent
Parent terms: is a histone deacetylase activity; is a hydrolase activity, acting on carbon-nitrogen (but not peptide) bonds, in linear amides
